Organism: Homo sapiens
Source: Harmonizome dataset Pathway Commons Protein-Protein Interactions
Set type: interacting protein
Association: protein-protein associations from low-throughput or high-throughput protein-protein interaction data
Measurement: association by data aggregation

Genes (65):
ATM B2M CCNA2 CCND1 CCND2 CCND3 CCNE1 CCNE2 CDK1 CDK2 CDK4 CDK6 CDKN1A CDKN1B CDKN2A CSTB E2F1 E2F2 E2F3 E2F4 E2F5 E2F6 EIF4H GOLGA4 GSTM3
H4C6 HDAC3 HNRNPA2B1 HSBP1 ISCU LIN37 LIN52 LIN54 LIN9 MEF2C MYBL1 MYBL2 MYL11 MYL12A NCOR1 NPM1 NSFL1C PARK7 PDAP1 PRDX5 RB1 RBBP4 RBL1 RBL2 RPLP1
RPLP2 S100A7 SIN3A SLC4A2 SPI1 SRP9 TBL1XR1 TBP TFDP1 TMLHE TMOD3 TRIM28 TSNAX UBC YWHAE

Set: TFDP2
transcription factor Dp-2 (E2F dimerization partner 2). The gene is a member of the transcription factor DP family. The encoded protein forms heterodimers with the E2F transcription factors resulting in transcriptional activation of cell cycle regulated genes. Alternative splicing results in multiple transcript variants. [provided by RefSeq, May 2010] (NCBI Entrez Gene Database, 7029)
Link: http://www.ncbi.nlm.nih.gov/gene/7029
